Organism: Homo sapiens
Source: DSigDB
Evidence: kinase inhibitor profiling, LINCS panel

Targets (29):
- HIPK4 (homeodomain interacting protein kinase 4): 4.6% of control activity at 10uM
- PIK3CG (phosphatidylinositol-4,5-bisphosphate 3-kinase catalytic subunit gamma): 1.2% of control activity at 10uM
- MTOR (mechanistic target of rapamycin kinase): 0.0% of control activity at 10uM
- TTK (TTK protein kinase): 9.6% of control activity at 10uM
- LIMK2 (LIM domain kinase 2): 4.8% of control activity at 10uM
- MAP4K3 (mitogen-activated protein kinase kinase kinase kinase 3): 1.9% of control activity at 10uM
- STK4 (serine/threonine kinase 4): 7.6% of control activity at 10uM
- CDC42BPB (CDC42 binding protein kinase beta): 3.4% of control activity at 10uM
- PTK2 (protein tyrosine kinase 2): 14.0% of control activity at 10uM
- INSR (insulin receptor): 7.6% of control activity at 10uM
- CDC42BPG (CDC42 binding protein kinase gamma): 1.6% of control activity at 10uM
- CDK19 (cyclin dependent kinase 19): 1.2% of control activity at 10uM
- TNK1 (tyrosine kinase non receptor 1): 6.8% of control activity at 10uM
- RIPK1 (receptor interacting serine/threonine kinase 1): 1.9% of control activity at 10uM
- PIK3CA (phosphatidylinositol-4,5-bisphosphate 3-kinase catalytic subunit alpha): 12.0% of control activity at 10uM; 2.6% of control activity at 10uM; 1.3% of control activity at 10uM; 1.0% of control activity at 10uM
- CDK8 (cyclin dependent kinase 8): 4.6% of control activity at 10uM
- NEK5 (NIMA related kinase 5): 5.8% of control activity at 10uM
- CDK2 (cyclin dependent kinase 2): 6.2% of control activity at 10uM
- KIT (KIT proto-oncogene, receptor tyrosine kinase): 9.3% of control activity at 10uM
- PIK3C2G (phosphatidylinositol-4-phosphate 3-kinase catalytic subunit type 2 gamma): 11.0% of control activity at 10uM
- MAPK6 (mitogen-activated protein kinase 6): 1.8% of control activity at 10uM
- LIMK1 (LIM domain kinase 1): 15.0% of control activity at 10uM
- MAP4K5 (mitogen-activated protein kinase kinase kinase kinase 5): 8.1% of control activity at 10uM
- MAP4K4 (mitogen-activated protein kinase kinase kinase kinase 4): 5.2% of control activity at 10uM
- CDC42BPA (CDC42 binding protein kinase alpha): 0.7% of control activity at 10uM
- CSNK1D (casein kinase 1 delta): 4.3% of control activity at 10uM
- COQ8B (coenzyme Q8B): 15.0% of control activity at 10uM
- FLT3 (fms related receptor tyrosine kinase 3): 8.8% of control activity at 10uM
- CSNK2A2 (casein kinase 2 alpha 2): 11.0% of control activity at 10uM

Compound: Torin1
